Organism: Homo sapiens
Source: Gene Ontology annotations
Aspect: cellular component
Evidence codes: IEA electronic annotation

Genes annotated directly (1):
- DIAPH3 (diaphanous related formin 3): is active in, IEA

Genes annotated directly: located in, IEA (4):
- NLGN2 (neuroligin 2)
- SNAP25 (synaptosome associated protein 25)
- ATP2A2 (ATPase sarcoplasmic/endoplasmic reticulum Ca2+ transporting 2)
- NPHP4 (nephrocystin 4)

Further genes annotated to more specific terms (12):
ATP2B1 ATP2B2 BSN CACNA1D CACNB2 CLTC CPLX3 DAG1 EGFLAM MYO6 PACSIN1 SH3GL2

GO term: ribbon synapse
Type of synapse characterized by an electron-dense ribbon, lamella (bar) or spherical body in the presynaptic process cytoplasm.
Identifier: GO:0097470
Synonyms: synapsis fasciolaris
Parent terms: is a synapse
Child terms with annotated genes: cochlear hair cell ribbon synapse (3); photoreceptor ribbon synapse (9)
